Organism: Mus musculus
Source: Rat Genome Database disease ontology annotations
Evidence codes: IAGP association of genotype and phenotype; ISO sequence orthology

Genes annotated directly (16):
- Cntnap1 (contactin associated protein-like 1): ISO from ClinVar
- Col6a3 (collagen, type VI, alpha 3): IAGP from MouseDO; ISO from ClinVar PMID:27854218
- Crppa (CDP-L-ribitol pyrophosphorylase A): ISO from ClinVar PMID:24033266
- Fkbp14 (FK506 binding protein 14): ISO from ClinVar PMID:22265013
- Inpp5k (inositol polyphosphate 5-phosphatase K): ISO from ClinVar PMID:25741868
- Lama2 (laminin, alpha 2): ISO from ClinVar PMID:18700894
- Lmna (lamin A): ISO from ClinVar PMID:10939567
- Neb (nebulin): ISO from ClinVar PMID:25741868
- Pms2 (PMS1 homolog2, mismatch repair system component): ISO from ClinVar PMID:25741868
- Pomgnt1 (protein O-linked mannose beta 1,2-N-acetylglucosaminyltransferase): ISO from ClinVar PMID:25741868
- Pomt1 (protein-O-mannosyltransferase 1): ISO from ClinVar PMID:17878207
- Pomt2 (protein-O-mannosyltransferase 2): ISO from ClinVar
- Ryr1 (ryanodine receptor 1, skeletal muscle): ISO from ClinVar PMID:18813041; ISO from ClinVar PMID:25741868
- Selenon (selenoprotein N): ISO from ClinVar PMID:27854218
- Tspan1 (tetraspanin 1): ISO from ClinVar PMID:15466003
- Ttn (titin): ISO from ClinVar PMID:25741868

Further genes annotated to more specific terms (37):
- Col6a2 (collagen, type VI, alpha 2)
- Acta1 (actin alpha 1, skeletal muscle)
- Dpm3 (dolichyl-phosphate mannosyltransferase polypeptide 3)
- Dok7 (docking protein 7)
- B3galnt2 (UDP-GalNAc:betaGlcNAc beta 1,3-galactosaminyltransferase, polypeptide 2)
- Gmppb (GDP-mannose pyrophosphorylase B)
- Ddx3x (DEAD box helicase 3, X-linked)
- Cacnb1 (calcium channel, voltage-dependent, beta 1 subunit)
- Chkb (choline kinase beta)
- Col12a1 (collagen, type XII, alpha 1)
- Aadac (arylacetamide deacetylase)
- Gosr2 (golgi SNAP receptor complex member 2)
- B4gat1 (beta-1,4-glucuronyltransferase 1)
- Rxylt1 (ribitol xylosyltransferase 1)
- Ep300 (E1A binding protein p300)
- Large1 (LARGE xylosyl- and glucuronyltransferase 1)
- Atm (ataxia telangiectasia mutated)
- Pomk (protein-O-mannose kinase)
- Fkrp (fukutin related protein)
- Col4a1 (collagen, type IV, alpha 1)
- Trip4 (thyroid hormone receptor interactor 4)
- Fktn (fukutin)
- Aqp4 (aquaporin 4)
- Dag1 (dystroglycan 1)
- Col6a1 (collagen, type VI, alpha 1)
- Bet1 (Bet1 golgi vesicular membrane trafficking protein)
- Hmgcs1 (3-hydroxy-3-methylglutaryl-Coenzyme A synthase 1)
- Celsr1 (cadherin, EGF LAG seven-pass G-type receptor 1)
- Bche (butyrylcholinesterase)
- Elac2 (elaC ribonuclease Z 2)
- Trp53 (transformation related protein 53)
- Gys1 (glycogen synthase 1, muscle)
- Pomgnt2 (protein O-linked mannose beta 1,4-N-acetylglucosaminyltransferase 2)
- Col4a2 (collagen, type IV, alpha 2)
- Itga7 (integrin alpha 7)
- Nog (noggin)
- Lama1 (laminin, alpha 1)

Disease: congenital muscular dystrophy
A muscular dystrophy that is characterized by diminished muscle tone (hypotonia), progressive muscle weakness and degeneration (atrophy), abnormally fixed joints, spinal rigidity, and delays in reaching motor milestones such as sitting or standing unassisted.
Identifier: DOID:0050557
Synonyms: CMD
Parent terms: is a physical disorder; is a muscular dystrophy
Child terms with annotated genes: Walker-Warburg syndrome (22); congenital muscular dystrophy with rapid progression (1); congenital muscular dystrophy with cataracts and intellectual disability (1); megaconial type congenital muscular dystrophy (1); rigid spine muscular dystrophy 1 (6); congenital merosin-deficient muscular dystrophy 1A (6); congenital muscular dystrophy due to integrin alpha-7 deficiency (2); congenital muscular dystrophy due to LMNA mutation (1); congenital myasthenic syndrome 10 (2); muscular dystrophy-dystroglycanopathy (19); MUSCULAR DYSTROPHY, CONGENITAL, WITH OR WITHOUT SEIZURES (1); Congenital Muscular Dystrophy, Davignon-Chauveau Type (1); Collagen VI-related Myopathy (6)
